Cul4-RING E3 ubiquitin ligase complex
Xenopus laevis, Gene Ontology annotations

A ubiquitin ligase complex in which a cullin from the Cul4 family and a RING domain protein form the catalytic core; substrate specificity is conferred by an adaptor protein.

Identifier: GO:0080008
Parent terms: is a cullin-RING ubiquitin ligase complex
Child terms with annotated genes: Cul4A-RING E3 ubiquitin ligase complex (11); Cul4B-RING E3 ubiquitin ligase complex (4)
Aspect: cellular component
Evidence codes: IEA electronic annotation; ISS sequence or structural similarity

Genes annotated directly (1):
- dcaf13.L (DDB1 and CUL4 associated factor 13 L homeolog): part of, ISS; IEA

Genes annotated directly: part of, IEA (4):
- dcaf13.S (DDB1 and CUL4 associated factor 13 S homeolog)
- dcaf8.S (DDB1 and CUL4 associated factor 8 S homeolog)
- ddb2.L (damage-specific DNA binding protein 2 L homeolog)
- fbxw5.S (F-box and WD repeat domain containing 5 S homeolog)

Genes annotated directly: part of, ISS (5):
- ddb1.S (damage-specific DNA binding protein 1 S homeolog)
- dcaf12.S (DDB1 and CUL4 associated factor 12 S homeolog)
- dcaf10.L (DDB1 and CUL4 associated factor 10 L homeolog)
- dcaf12.L (DDB1 and CUL4 associated factor 12 L homeolog)
- dda1.L (DET1 and DDB1 associated 1 L homeolog)

Further genes annotated to more specific terms (9):
cul4b.S, arih1.L, cul4a.L, dtl.L, dtl.S, rbx1.L, rbx1.S, trpc4ap.L, cul4a.S
